Organism: Homo sapiens
Source: miEAA, miRTarBase mature

microRNAs (111):
hsa-miR-548au-5p, hsa-miR-4524a-3p, hsa-miR-548bb-5p, hsa-miR-4789-3p, hsa-miR-510-3p, hsa-miR-548y, hsa-miR-362-3p, hsa-miR-223-5p, hsa-miR-7973, hsa-miR-4723-5p, hsa-miR-603, hsa-miR-5580-3p, hsa-miR-940, hsa-miR-3175, hsa-miR-548l, hsa-miR-4505, hsa-miR-548ab, hsa-miR-7111-5p, hsa-miR-513a-3p, hsa-miR-548ap-5p, hsa-miR-6832-3p, hsa-miR-6864-3p, hsa-miR-507, hsa-miR-6756-3p, hsa-miR-548ad-5p,
hsa-miR-548ay-5p, hsa-miR-4668-3p, hsa-miR-557, hsa-miR-329-3p, hsa-miR-4706, hsa-miR-5787, hsa-miR-5011-5p, hsa-miR-559, hsa-miR-4749-5p, hsa-miR-4768-3p, hsa-miR-5089-5p, hsa-miR-6125, hsa-miR-8054, hsa-miR-3924, hsa-miR-6831-5p, hsa-miR-181a-5p, hsa-miR-548ae-5p, hsa-miR-6893-5p, hsa-miR-149-3p, hsa-miR-548j-5p, hsa-miR-6887-5p, hsa-miR-128-3p, hsa-miR-190a-3p, hsa-miR-511-3p, hsa-miR-4667-3p,
hsa-miR-654-3p, hsa-miR-106b-5p, hsa-miR-548h-5p, hsa-miR-8485, hsa-miR-4643, hsa-miR-4728-5p, hsa-miR-556-3p, hsa-miR-3927-3p, hsa-miR-6785-5p, hsa-miR-216a-3p, hsa-miR-6870-5p, hsa-miR-3613-3p, hsa-miR-4789-5p, hsa-miR-4732-5p, hsa-miR-548ak, hsa-miR-6825-5p, hsa-miR-548o-5p, hsa-miR-548am-5p, hsa-miR-6859-3p, hsa-miR-1914-5p, hsa-miR-548w, hsa-miR-548b-5p, hsa-miR-589-5p, hsa-miR-6808-5p, hsa-miR-5190,
hsa-miR-1470, hsa-miR-548a-5p, hsa-miR-548ar-5p, hsa-miR-219b-5p, hsa-miR-6883-5p, hsa-miR-548c-3p, hsa-miR-1827, hsa-miR-3127-3p, hsa-miR-548i, hsa-miR-548c-5p, hsa-miR-548as-5p, hsa-miR-6506-5p, hsa-miR-548k, hsa-miR-1277-5p, hsa-miR-3200-3p, hsa-miR-548aq-5p, hsa-miR-6795-5p, hsa-miR-3606-3p, hsa-miR-8064, hsa-miR-6777-5p, hsa-miR-6846-3p, hsa-miR-4788, hsa-miR-466, hsa-miR-4451, hsa-miR-513c-3p,
hsa-miR-3941, hsa-miR-6813-3p, hsa-miR-6889-5p, hsa-miR-3681-3p, hsa-miR-4469, hsa-miR-548d-5p, hsa-miR-3672, hsa-miR-4722-5p, hsa-miR-4724-3p, hsa-miR-548av-5p, hsa-miR-5698

microRNA set: ZNF562
